LASALOCID
Homo sapiens, Probes & Drugs

Targets (6):
- SLCO1B1 (solute carrier organic anion transporter family member 1B1): cellular pActivity 6.45
- POLB (DNA polymerase beta): biochemical pActivity 4.65
- SLCO1B3 (solute carrier organic anion transporter family member 1B3): cellular pActivity 6.17
- RORC (RAR related orphan receptor C): biochemical pActivity 4.85
- NR1I2 (nuclear receptor subfamily 1 group I member 2): biochemical pActivity 5.25; cellular pActivity 4.75
- PAX8 (paired box 8): cellular pActivity 5.45
